# fumarate

Organism: Homo sapiens
Source: Harmonizome dataset GeneRIF Biological Term Annotations
Set type: biological term
Association: gene-biological term associations from literature-supported statements describing functions of genes
Measurement: association by literature curation

Genes (11):
AMACR, PRKAB1, SRF, BMP2, TP53, AKR1B10, SDHB, HAMP, SDHA, FH, HIF1A
